Disease: encephalitis
Species: Homo sapiens
Database: Alliance of Genome Resources disease annotations
Description: A brain disease that is characterized as an acute inflammation of the brain with flu-like symptoms.
Identifier: DOID:9588
Synonyms: brain inflammation; Rasmussen's Syndrome; Rasmussen encephalitis; Rasmussen syndrome
Parent terms: is a Inflammation; is a brain disease
Child terms with annotated genes: meningoencephalitis (1); Infectious Encephalitis (15)
Evidence codes: IAGP association of genotype and phenotype; IEA electronic annotation; IEP expression pattern

Associated genes (15):
- SYF2 (SYF2 pre-mRNA splicing factor): marker via orthology, IEA based on Syf2 (Rno)
- NGB (neuroglobin): marker via orthology, IEA based on Ngb (Rno)
- NFKBIA (NFKB inhibitor alpha): marker via orthology, IEA based on Nfkbia (Rno)
- TNF (tumor necrosis factor): marker via orthology, IEA based on Tnf (Rno)
- RNH1 (ribonuclease/angiogenin inhibitor 1): implicated, IAGP
- ABCB1 (ATP binding cassette subfamily B member 1): marker via orthology, IEA based on Abcb1a (Rno)
- NEFL (neurofilament light chain): marker, IEP PMID:31313506
- CDK4 (cyclin dependent kinase 4): implicated via orthology, IEA based on CAK1 (Sce)
- CDK6 (cyclin dependent kinase 6): implicated via orthology, IEA based on CAK1 (Sce)
- MBP (myelin basic protein): marker via orthology, IEA based on Mbp (Rno)
- NEFH (neurofilament heavy chain): marker, IEP PMID:31313506
- CXCL10 (C-X-C motif chemokine ligand 10): marker via orthology, IEA based on Cxcl10 (Rno)
- IL1RN (interleukin 1 receptor antagonist): marker via orthology, IEA based on Il1rn (Rno)
- IL1B (interleukin 1 beta): marker via orthology, IEA based on Il1b (Rno)
- RELA (RELA proto-oncogene, NF-kB subunit): implicated via orthology, IEA based on Rela (Rno)

Further genes annotated to more specific terms (15):
- ACE (angiotensin I converting enzyme)
- AIF1 (allograft inflammatory factor 1)
- BECN1 (beclin 1)
- CCR5 (C-C motif chemokine receptor 5)
- CD40 (CD40 molecule)
- CD40LG (CD40 ligand)
- CXCL8 (C-X-C motif chemokine ligand 8)
- E2F1 (E2F transcription factor 1)
- IFNL1 (interferon lambda 1)
- KIR3DS1 (killer cell immunoglobulin like receptor, three Ig domains and short cytoplasmic tail 1)
- MMP9 (matrix metallopeptidase 9)
- RFC1 (replication factor C subunit 1)
- S100B (S100 calcium binding protein B)
- TRAF3 (TNF receptor associated factor 3)
- TYROBP (transmembrane immune signaling adaptor TYROBP)
